GO term: histone H3K4 methyltransferase activity
Species: Mus musculus
Database: Gene Ontology annotations
Description: Catalysis of the reaction: S-adenosyl-L-methionine + histone H3 L-lysine (position 4) = S-adenosyl-L-homocysteine + histone H3 N6-methyl-L-lysine (position 4). This reaction is the addition of up to three methyl groups to the lysine residue at position 4 of the histone H3 protein.
Identifier: GO:0042800
Synonyms: histone H3 lysine 4-specific methyltransferase activity; histone H3K4 methylase activity; histone lysine N-methyltransferase activity (H3-K4 specific); histone methylase activity (H3-K4 specific); histone methyltransferase activity (H3-K4 specific); histone-H3K4 methyltransferase activity
Parent terms: is a protein-lysine N-methyltransferase activity; is a histone H3 methyltransferase activity
Child terms with annotated genes: histone H3K4 monomethyltransferase activity (8); histone H3K4 dimethyltransferase activity (1); histone H3K4 trimethyltransferase activity (5)
Aspect: molecular function
Evidence codes: EXP inferred from experiment; IBA biological aspect of ancestor; IDA direct assay; IEA electronic annotation; IMP mutant phenotype; ISO sequence orthology; ISS sequence or structural similarity; NAS non-traceable author statement; TAS traceable author statement

Genes annotated directly (17):
- Prdm9 (PR domain containing 9): enables, EXP PMID:16292313; IDA PMID:16292313; IMP PMID:16292313; IMP PMID:22028627; 5 more
- Kmt2b (lysine (K)-specific methyltransferase 2B): enables, IMP PMID:20808952; IDA (occurs in spermatogonium; has input Tsga8) PMID:33766931; IEA; IBA; 2 more
- Kmt2d (lysine (K)-specific methyltransferase 2D): enables, IMP PMID:20808952; TAS; IEA
- Kmt2e (lysine (K)-specific methyltransferase 2E): enables, ISS
- Ash2l (ASH2 like histone lysine methyltransferase complex subunit): contributes to, TAS (occurs in embryonic stem cell; occurs in chromatin) PMID:22723415
- Nsd3 (nuclear receptor binding SET domain protein 3): enables, IDA PMID:16682010; IEA
- Wdr5 (WD repeat domain 5): enables, IMP PMID:24051374
- Smyd1 (SET and MYND domain containing 1): enables, IEA; IBA
- Kmt2a (lysine (K)-specific methyltransferase 2A): enables, IDA PMID:12453418; IMP PMID:16618927; IMP PMID:21113167; IMP PMID:25834037; 4 more
- Setbp1 (SET binding protein 1): enables, IBA
- Setd1b (SET domain containing 1B): contributes to, IEA; ISO | enables, IEA; IBA
- Kmt2c (lysine (K)-specific methyltransferase 2C): enables, IDA PMID:18172164; IEA; ISO PMID:17500065
- Ash1l (ASH1 like histone lysine methyltransferase): enables, IDA (has input Tnfaip3) PMID:24012418; IMP (has input Tnfaip3) PMID:24012418; IBA
- Setd1a (SET domain containing 1A): contributes to, TAS (occurs in embryonic stem cell; occurs in chromatin) PMID:22723415; NAS (part of regulation of erythrocyte differentiation) PMID:27141965 | enables, IMP PMID:24550110; IMP PMID:29490266; IEA; IBA; 1 more
- Setmar (SET domain without mariner transposase fusion): enables, ISS; ISO
- Setd3 (SET domain containing 3): enables, IDA PMID:21832073
- Setd4 (SET domain containing 4): enables, IDA PMID:31376731; IBA

Further genes annotated to more specific terms (3):
- Setd7 (SET domain containing (lysine methyltransferase) 7)
- Smyd2 (SET and MYND domain containing 2)
- Smyd3 (SET and MYND domain containing 3)
